Cerebral Thrombosis
Homo sapiens, Enrichr library GeDiPNet 2023

Set type: genes associated with a disease
Resource: http://gedipnet.bicnirrh.res.in/

Genes (36):
ADORA1, ALOX5, ATF3, C3, CCL2, CCL7, CXCL2, CXCR2, EDN1, FGF21, FOS, GABRA6, HSPD1, ICAM1, IGF1, IL11, IL1B, IL22, IL6, IL6ST, JUNB, MMP9, NGF, PLAT, PLAU,
PLD1, S100A5, SERPINC1, SERPINH1, SMOX, SOD2, SPHK2, STAT3, TNFAIP6, VWF, XDH
